Transcription factor: ZSCAN18 (zinc finger and SCAN domain containing 18)
Species: Homo sapiens
Database: ChEA3 tissue library, skin
Content: genes co-expressed with the factor in samples of this tissue

Co-expressed genes (300):
IRF2BPL, EFS, ZBTB4, TOB2, UNC5B, ADM2, TRIM8, GABBR1, NDN, DCAF12L2, ZSCAN1, TGIF1, SLC9D1, DLG5, GRB10, ABCC1, GTF2IP1, JDP2, GPC2, MINDY2, ARL8B, OR7E22P, KLHDC2, GAS1, IRX5,
POU6F1, AUTS2, AKAP17A, NATD1, FKBP9, GDPD2, MTND5P1, KLHL29, APLP2, MKNK2, ARFGEF3, ULK1, CYYR1, DOK4, MAGI1, ZHX2, CLDN23, GRTP1, IRS1, GFOD3P, SSBP3, MST1L, FIBIN, GTF2IRD1, MAP1LC3B,
CCDC8, VANGL2, RP5-981L23.2, GAL3ST4, NYNRIN, CEBPD, TDRP, SNX15, UNC5CL, ENTREP1, ZNF273, ABCC3, HS6ST1, RAI2, LRP4, NUPR1, ID4, YPEL3, ZNF532, WFS1, OPTN, SP8, GPC1, ZFP36L1, ARHGEF10,
PCDHGA11, SYBU, CMIP, CD200, FGFR2, PALM, ERBB2, A4GALT, HUNK, JAG1, NFASC, KLHL26, PLD3, FBLN1, PRX, HDAC5, RERE, ARGLU1, SNX21, TMEM178A, CAMLG, LCE5A, EPN2, C1orf210, SULT1E1,
SIK1, MEGF6, KLF5, KDM2B, MAMDC2, BOC, TRABD2B, ZNF418, ERN1, WIF1, UGT3A2, GALNT15, PIWIL2, ZBTB7A, GSE1, FAM131B, LRIT2, ULK2, BCL6, PGRMC2, ZNF677, LRIG1, CNOT12, RNH1, KRT77,
AK3, LDB2, AXIN2, PLEKHH3, CIRBP, FZD7, TMEM132B, LRP10, RPL23P2, SPRY1, COBL, LENG9, IGFBP2, ARVCF, CTBP2, NFE2L1, EDA, CDX4, NYAP1, ARHGEF19, PNMA8B, KDM4B, STK24, THSD4, MAN1C1,
PRKAB2, TRIM7, RTN3, FGFR1, NPTN, DOC2GP, PLAGL1, SLC22A17, CTD-2287O16.1, FOXQ1, ITGB5, NMNAT3, SLC67A1, RASGEF1A, IRX1, PAMR1, INSR, JUND, PLPP2, FOXO1, NAP1L2, CBARP, KLF11, PANK1, RECK,
LAPTM4A, SGCG, C14orf132, ARHGAP40, CTD-2331H12.5, ECE1, SOX21, ADAM33, OPLAH, BRI3, TWIST2, FBRSL1, TMEM61, MEX3D, BTC, SYT7, GALNT17, APP, SKI, HEPH, TLE5, PNMA1, LRIT3, PPM1B, PHYHIP,
HESX1, RBPMS, PLEKHG6, NLGN3, SGSM1, RPL17-C18orf32, NUMBL, CYP39A1, SH3BP2, MIDN, CEBPB, ZNF423, CRY2, CLIP3, MTCYBP21, LSM14A, ZNF626, ZNF204P, OCLN, TMEM200C, GPR27, GCC1, PHYHIPL, CD9, CDC37L1,
TPBG, CACNA1H, RAB1A, CPZ, UBE2B, ZSWIM4, SLC25A29, THBS2, HMGN3, MFSD6L, EPPK1, ACKR3, GPRC5C, WNK2, RP1-278E11.3, TSPYL3, LRAT, FGFBP3, SDK2, CAPZA3, SUDS3, BCL2L10, RP11-248C1.3, ATP1A2, ZNF90,
PHF13, PLXNA3, N4BP3, CCDC152, ANO8, DOCK6, NACA4P, LAMA5, DDAH2, FBN3, RNF44, TSPEAR, IL17RD, LTBP4, RCOR2, HDAC7, C1orf56, CNTD1, LRP11, GP1BB, MAN2B2, ROR2, SMIM14, PPP1R14C, PDCD4,
FGFR3, RASSF6, RNF146, RAB6A, STK26, LEPR, HECA, SLC49A3, N4BP2L1, FRAS1, ITM2A, MTCO2P11, SQSTM1, PLD4, AL928654.7, FAM153A, RP11-569G9.7, OR2A9P, PRODH, SPAG16, VASN, CDK8, YBX2, SIN3B, LRP3
